methylglutaconyl-CoA hydratase activity
Xenopus tropicalis, Gene Ontology annotations

Catalysis of the reaction: (S)-3-hydroxy-3-methylglutaryl-CoA = trans-3-methylglutaconyl-CoA + H2O.

Identifier: GO:0004490
Parent terms: is a hydro-lyase activity
Aspect: molecular function
Evidence codes: IBA biological aspect of ancestor; IEA electronic annotation

Genes annotated directly (1):
- auh (AU RNA binding protein/enoyl-CoA hydratase): enables, IEA; IBA
